# re-entry into mitotic cell cycle after pheromone arrest

Organism: Schizosaccharomyces pombe
Source: Gene Ontology annotations
Aspect: biological process
Evidence codes: IBA biological aspect of ancestor

The resumption of the mitotic cell division cycle by pheromone-arrested cells that have not mated. An example of this process is found in Saccharomyces cerevisiae.

Genes annotated directly (1):
- efg1 (rRNA-processing protein): involved in, IBA

Identifier: GO:0000321
Parent terms: is a re-entry into mitotic cell cycle
